Set: nuclear chromosome part (GO:0044454)
Species: Caenorhabditis elegans
Database: WormEnrichr library GO Cellular Component 2018
Set type: genes annotated to a Gene Ontology cellular component

Genes (106):
air-1, air-2, bub-1, cdk-12, cdk-9, cec-10, ceh-37, cku-70, cku-80, clk-2, coh-1, ctf-4, div-1, dna-2, dpff-1, dpy-28, gei-17, gsp-3, gsp-4, hat-1, hcp-6, him-1, him-10, him-17, him-3,
him-6, hira-1, his-24, his-3, his-35, hmg-5, hpr-17, htas-1, htp-1, htp-2, htp-3, htz-1, hus-1, isw-1, jmjd-3.1, jmjd-3.2, jmjd-3.3, jun-1, knl-2, let-858, lsy-12, mdf-2, mlh-1, mre-11, mrt-1,
mys-1, mys-2, mys-4, ndc-80, orc-1, orc-2, orc-5, pat-9, phf-10, pola-1, pold-1, pold-2, pole-1, pole-2, pot-1, pot-2, pri-1, pri-2, psf-1, psf-2, R02C2.1, rad-50, rec-8, rpa-1, rsr-2,
ruvb-1, ruvb-2, san-1, scc-1, scc-2, set-27, sir-2.1, sld-5, smc-3, smrc-1, smz-1, smz-2, spch-1, spch-2, spch-3, ssl-1, syp-1, syp-2, syp-3, syp-4, T24C4.5, tim-1, tipn-1, tlk-1, ubc-1,
ubc-12, unc-3, utx-1, Y47G6A.9, zhit-1, ztf-17
